Organism: Homo sapiens
Source: Harmonizome dataset CTD Gene-Chemical Interactions
Set type: chemical
Association: gene-chemical associations by manual literature curation
Measurement: association by literature curation

Genes (7):
CYP1A1, CYP1A2, CYP1B1, EPHX1, GPX2, NFE2L2, NQO1

Gene set: glucoraphanin
A glucosinolic acid that consists of 1-thio-beta-D-glucopyranose attached to a 5-(methylsulfinyl)-N-(sulfooxy)pentanimidoyl group at the anomeric sulfur. (Chemical Entities of Biological Interest Ontology, CHEBI_79311)
Link: http://ctdbase.org/detail.go?type=chem&acc=C119494
